Cyriopagopus schmidti: curated Gene Ontology annotations
Source: UniProt-GOA
Evidence codes: EXP inferred from experiment; IPI physical interaction; ISS sequence or structural similarity

extracellular region (cellular component, GO:0005576)
- P83303 (Huwentoxin-IV): located in, EXP PMID:12228241
- P0CH43 (Tau-theraphotoxin-Hs1a): located in, EXP PMID:20510930
- P61103 (Mu-theraphotoxin-Hs1a): located in, EXP PMID:14614533
- B3FIQ7 (U10-theraphotoxin-Hs2a): located in, ISS
- P68424 (Omega-theraphotoxin-Hs1a): located in, EXP PMID:16439354
- P56676 (Mu/omega-theraphotoxin-Hs1a): located in, EXP PMID:8136023
- P82959 (U1-theraphotoxin-Hs1a): located in, EXP PMID:10424342
- P68425 (Kunitz-type kappaPI-theraphotoxin-Hs1a): located in, EXP PMID:15066414; located in, EXP PMID:18923708

protein binding (molecular function, GO:0005515)
- P0CH43: enables, IPI with UniProtKB:O35433 PMID:20510930; enables, IPI with UniProtKB:O35433 PMID:27281200
